Gene list: PMC8764084-41467 2022 27996 MOESM4 ESM.xlsx-S2 3-UP Regulated 49 Genes
Species: Homo sapiens
Database: Enrichr library Rummagene signatures
Study: PMC8764084
Set type: gene sets mined from supplementary tables of open-access papers
Resource: https://rummagene.com/

Labelled up (47):
GJB2 IFIT1 OAS1 GGTA1 ST8SIA1 IFIT1B RSAD2 CLEC3B TNFRSF10B ACAT2 MMP27 OAS2 HGF MOB3B GALNT9 ZNF423 SST CXCL2 BATF2 PTGS2 COL6A5 MX2 PIWIL2 CXCR4 NR4A3
IL18R1 SLC1A3 TNFRSF10C HAS1 LIPC ABCA8 INHBB TNFRSF10A FHAD1 SCARA5 LRRC55 CDHR1 MX1 IL1RN TNFRSF10D TMEM100 PCSK9 CXCL1 PCOLCE2 ITIH1 VAT1L CXCL3
